Disease: peroxisomal biogenesis disorder
Species: Saccharomyces cerevisiae S288C
Database: Alliance of Genome Resources disease annotations
Description: A peroxisomal biogenesis disorder that has material basis in defects in PEX genes.
Identifier: DOID:0080377
Synonyms: peroxisome biogenesis disorders
Parent terms: is a peroxisomal disease
Child terms with annotated genes: peroxisome biogenesis disorder 2A (2); peroxisome biogenesis disorder 3A (1); peroxisome biogenesis disorder 4A (1); peroxisome biogenesis disorder 5A (1); peroxisome biogenesis disorder 6A (1); peroxisome biogenesis disorder 10A (1); peroxisome biogenesis disorder 11A (1); peroxisome biogenesis disorder 12A (1); peroxisome biogenesis disorder 13A (1); peroxisome biogenesis disorder 2B (2); Heimler syndrome 1 (1); Heimler syndrome 2 (1); peroxisome biogenesis disorder 1B (1); peroxisome biogenesis disorder 3B (1); peroxisome biogenesis disorder 4B (1); peroxisome biogenesis disorder 5B (1); peroxisome biogenesis disorder 6B (1); peroxisome biogenesis disorder 9B (1); peroxisome biogenesis disorder 11B (1); peroxisome biogenesis disorder 10B (1); Peroxisome Biogenesis Disorder, Complementation Group 14 (1); Zellweger syndrome (13)
Evidence codes: IEA electronic annotation; IMP mutant phenotype; ISS sequence or structural similarity

Associated genes (5):
- PEX1 (AAA family ATPase peroxin 1): implicated, IMP PMID:25659908; ISS based on PEX1 (Hsa) PMID:25659908
- PEX5 (Pex5p): implicated via orthology, IEA based on Pex5 (Dme)
- PEX6 (AAA family ATPase peroxin 6): implicated, IMP PMID:25659908; ISS based on PEX6 (Hsa) PMID:25659908
- PEX9 (Pex9p): implicated via orthology, IEA based on Pex5 (Dme)
- RHO1 (Rho family GTPase RHO1): implicated via orthology, IEA based on Rho1 (Dme)

Further genes annotated to more specific terms (10):
PEX10, PEX11, PEX12, PEX13, PEX14, PEX19, PEX2, PEX3, PEX7, PXA1
